Set: periodontitis.
Species: Homo sapiens
Database: Harmonizome dataset GAD Gene-Disease Associations
Description: Inflammation and loss of connective tissues supporting or surrounding the teeth. This may involve any part of the PERIODONTIUM. Periodontitis is currently classified by disease progression (CHRONIC PERIODONTITIS; AGGRESSIVE PERIODONTITIS) instead of age of onset. (From 1999 International Workshop for a Classification of Periodontal Diseases and Conditions, American Academy of Periodontology) (Experimental Factor Ontology, EFO_0000649)
Set type: disease
Association: gene-disease associations curated from genetic association studies
Measurement: genetic association by data aggregation from genome-wide association and other genetic association studies

Genes (1):
- FCGR3A (Fc gamma receptor IIIa)
